# Organic cation transport

Organism: Homo sapiens
Source: Harmonizome dataset Reactome Pathways 2014
Set type: pathway

The directed movement of organic cations into, out of or within a cell, or between cells, by means of some agent such as a transporter or pore. Organic cations are atoms or small molecules with a positive charge which contain carbon in covalent linkage. (Gene Ontology, GO_0015695)

Genes (8):
- SLC22A1 (solute carrier family 22 member 1)
- SLC22A15 (solute carrier family 22 member 15)
- SLC22A16 (solute carrier family 22 member 16)
- SLC22A2 (solute carrier family 22 member 2)
- SLC22A3 (solute carrier family 22 member 3)
- SLC22A4 (solute carrier family 22 member 4)
- SLC22A5 (solute carrier family 22 member 5)
- SLC67A1 (solute carrier family 67 member 1)

Link: http://www.reactome.org/PathwayBrowser/#/R-HSA-549127
